Transcription factor: sox-4 (Sex-determining region Y protein)
Species: Caenorhabditis elegans
Database: TFLink, small- and large-scale evidence

Targets (204):
agt-2 ahsa-1 akap-17A algn-14 apb-1 ash-2 atad-3 atx-2 bag-1 cap-2 cav-2 cct-1 cct-8 cdc-48.1 cdk-5 ced-5 cee-1 ceeh-1 cept-2 cest-5.1 clsp-1 cnk-1 coa-3 col-71 cox-5A
cpn-3 cpt-2 ctf-4 cup-14 cyc-2.1 cyn-10 cyn-3 dad-1 ddp-1 dhhc-4 dnj-13 dnj-19 dnj-28 dnj-9 dnsn-1 dpm-3 drr-2 ears-2 eas-1 eef-1A.1 eef-1G eef-2 eel-1 egg-5 egl-30
eif-3.B eif-3.C ekl-4 ekl-6 emb-1 exos-9 fbxb-58 frg-1 ftt-2 gcy-33 gfm-1 gmps-1 gpap-1 hach-1 haf-3 hat-1 hcp-6 hda-11 his-1 hrpu-2 hsp-110 hsp-60 hsp-90 hsr-9 icd-2
idhg-1 ifet-1 iff-2 ins-39 ipla-6 kbp-4 kel-3 larp-1 ldp-1 let-526 let-630 lig-4 lin-35 lin-53 lin-54 lin-59 lin-9 mdt-19 mek-5 mif-4 mig-5 mlcd-1 mog-4 mppb-1 mrg-1
mrps-28 mrps-35 mrps-7 mrt-2 mtcu-2 nasp-2 nhr-47 nhr-48 nmad-1 nol-56 npp-18 npp-6 npp-8 nra-2 nrde-2 nspc-17 osgl-1 pabp-2 par-2 pbrm-1 pcaf-1 pcn-1 pde-12 pdhk-2 pfd-1
pfd-5 phm-2 pinn-1 plrg-1 pph-4.1 pptr-2 prp-19 rab-18 rbc-2 rbd-1 rbm-25 rfc-4 rict-1 rom-4 rpb-11 rpl-11.2 rpl-12 rpl-15 rpl-18A rpl-3 rpl-35 rpl-37A rpl-7A rpn-11 rpn-3
rps-12 rps-15 rps-19 rps-20 rps-23 rps-24 rps-3A rsl-24D1 ruvb-2 sas-4 scc-2 sco-1 sec-61.B sec-61.G set-16 set-21 sip-1 ska-1 ska-3 sly-1 smu-1 sor-3 spcs-2 spd-5 spe-48
sre-23 srh-16 srpa-68 sup-35 supr-1 sws-1 swsn-3 syx-5 tag-124 tasp-1 thoc-5 tomm-20 trap-3 tre-1 ttc-7 twk-5 ubq-2 ufd-3 uggt-1 unc-108 usp-39 vps-51 wip-1 wrt-3 wve-1
wwp-1 zfp-3 zip-2 ztf-7
